Organism: Homo sapiens
Source: Enrichr library Reactome Pathways 2024
Set type: genes taking part in a curated pathway
Resource: https://reactome.org/download-data

Genes (9):
- CREB3 (cAMP responsive element binding protein 3)
- CREB3L1 (cAMP responsive element binding protein 3 like 1)
- CREB3L2 (cAMP responsive element binding protein 3 like 2)
- CREB3L3 (cAMP responsive element binding protein 3 like 3)
- CREB3L4 (cAMP responsive element binding protein 3 like 4)
- CREBRF (CREB3 regulatory factor)
- DCSTAMP (dendrocyte expressed seven transmembrane protein)
- MBTPS1 (membrane bound transcription factor peptidase, site 1)
- MBTPS2 (membrane bound transcription factor peptidase, site 2)

Gene list: CREB3 Factors Activate Genes
